# cll

Organism: Homo sapiens
Source: Harmonizome dataset GeneRIF Biological Term Annotations
Set type: biological term
Association: gene-biological term associations from literature-supported statements describing functions of genes
Measurement: association by literature curation

A chronic leukemia characterized by abnormal B-lymphocytes and often generalized lymphadenopathy. In patients presenting predominately with blood and bone marrow involvement it is called chronic lymphocytic leukemia (CLL); in those predominately with enlarged lymph nodes it is called small lymphocytic lymphoma. These terms represent spectrums of the same disease. (Experimental Factor Ontology, EFO_0000095)

Genes (190):
PIK3CD, PDE7B, TLR7, MIR15A, EFNA4, IFNGR1, IL6, TRIP10, TNFRSF10A, CD4, LAIR1, ROR1, DAXX, PTPN22, BCL2L11, SFRP1, CD40LG, NFATC1, DOK1, LPL, BAG3, WNT7B, IL21, CXCR5, BCL6,
CCL19, ZAP70, ABL1, CXCR4, FLT4, FLT1, WNT10A, MYH9, DLEU1, PMAIP1, CD44, PTPRC, MIR650, SMAD7, RELA, ANPEP, HLA-G, HMMR, BGN, PRELP, IRF4, TNFSF13B, WNT16, IL10, CD84,
MIR29B1, TNFSF10, CD2, ATM, IRF5, MTHFR, DAPK1, CX3CL1, TNFRSF9, IL2RA, ALB, BCL2L1, LEF1, WNT4, EPHB6, CXCR3, LPAR5, TCL1A, TNFRSF13C, DPP8, TNFRSF18, DCN, RHD, ADAM29, CD40,
LPAR4, CYSLTR1, CRY1, MIR16-1, PDCD1, ITGB7, REL, MKI67, DLEU2, ARHGAP20, NFKB2, EPO, MIR34A, FMNL1, CD37, KDR, MYCN, FCMR, CD74, MPO, ESR2, BCL2L12, MYC, THBS1, TAP2,
LPAR1, FGF2, CX3CR1, MIR125A, CD52, MCL1, LPAR3, MIR22, STAT3, TPO, F2R, PRKCH, P2RX7, NOTCH1, LPAR2, MAP3K12, FCER1G, CDKN2A, BCL2, CCL21, RAD54L, SYK, WNT5B, TCF3, RHOH,
ACP1, MIR29A, CD70, CLLU1, IGK, TERF2, CYLD, TP73, ITGB1, TNF, MIR29C, SF3B1, BTK, VEGFA, GALNT11, B2M, AXL, TP53, AICDA, PTK2, AKT2, LCK, MIR17, SLC4A1, ITGA4,
VHL, PRAME, FCER2, WNT3, IGH, PARP1, CXCL8, RAD51, ITGAM, WNT9A, CXCL13, ITCH, ENG, DICER1, AKT1, CD83, CD200, EPHA10, ID4, MIR155, CDH1, PTEN, MIR106B, MS4A1, TERT,
RAD52, STAT1, TFRC, LILRB4, CTLA4, IGHV4-59, PIK3CA, CCL11, PRKCB, ITGB2, ANGPT2, TNFAIP3, CD38, GRN, BCL11A
